# positive regulation of behavioral fear response

Organism: Canis lupus familiaris
Source: Gene Ontology annotations
Aspect: biological process
Evidence codes: IBA biological aspect of ancestor; IEA electronic annotation; ISS sequence or structural similarity

Any process that activates or increases the frequency, rate or extent of behavioral fear response.

Genes annotated directly (2):
- DRD2 (dopamine receptor D2): involved in, IEA
- GRP (gastrin releasing peptide): involved in, ISS; IBA; IEA

Identifier: GO:2000987
Synonyms: positive regulation of behavioural fear response
Parent terms: is a positive regulation of defense response; is a positive regulation of behavior; is a positive regulation of fear response; is a regulation of behavioral fear response
Regulates: positively regulates behavioral fear response
